# neuroepithelial cell

Organism: Danio rerio
Source: FishEnrichr library Anatomy GeneRIF Predicted zscore
Set type: genes predicted for the term from their co-expression with genes already linked to it

Genes (42):
- adgrg6 (adhesion G protein-coupled receptor G6)
- col4a6 (collagen, type IV, alpha 6)
- fras1 (Fraser extracellular matrix complex subunit 1)
- pdgfra (platelet-derived growth factor receptor, alpha polypeptide)
- pcdh18b (protocadherin 18b)
- fgfr1a (fibroblast growth factor receptor 1a)
- and1 (actinodin1)
- wnt5b (wingless-type MMTV integration site family, member 5b)
- smo (smoothened, frizzled class receptor)
- tfap2c (transcription factor AP-2 gamma (activating enhancer binding protein 2 gamma))
- col12a1a (collagen, type XII, alpha 1a)
- fbln1 (fibulin 1)
- ptch2 (patched 2)
- col4a5 (collagen type IV alpha 5 chain)
- ccnd1 (cyclin D1)
- ntn2 (netrin 2)
- sox9a (SRY-box transcription factor 9a)
- and2 (actinodin2)
- gli2a (GLI family zinc finger 2a)
- amotl2a (angiomotin like 2a)
- cdon (cell adhesion associated, oncogene regulated)
- vcanb (versican b)
- gli1 (GLI family zinc finger 1)
- thbs4b (thrombospondin 4b)
- hapln1a (hyaluronan and proteoglycan link protein 1a)
- gli2b (GLI family zinc finger 2b)
- hmcn2 (hemicentin 2)
- ptch1 (patched 1)
- lamb1a (laminin subunit beta 1a)
- boc (BOC cell adhesion associated, oncogene regulated)
- gpc4 (glypican 4)
- fbn3 (fibrillin 3)
- notch3 (notch receptor 3)
- pou5f3 (POU domain, class 5, transcription factor 3)
- sfrp1a (secreted frizzled-related protein 1a)
- fgfr2 (fibroblast growth factor receptor 2)
- fzd7b (frizzled class receptor 7b)
- adgra2 (adhesion G protein-coupled receptor A2)
- jag1b (jagged canonical Notch ligand 1b)
- mmp11a (matrix metallopeptidase 11a)
- fgfrl1b (fibroblast growth factor receptor like 1b)
- prrx1b (paired related homeobox 1b)
